GO term: phosphatidylserine floppase activity
Species: Rattus norvegicus
Database: Gene Ontology annotations
Description: Catalysis of the movement of phosphatidylserine from the cytosolic to the exoplasmic leaflet of a membrane, using energy from the hydrolysis of ATP.
Identifier: GO:0090556
Synonyms: phosphatidylserine floppase activity (cytosolic to exoplasmic leaflet)
Parent terms: is a floppase activity
Aspect: molecular function
Evidence codes: EXP inferred from experiment; IBA biological aspect of ancestor; IEA electronic annotation; ISO sequence orthology

Genes annotated directly (8):
- Abca1 (ATP binding cassette subfamily A member 1): enables, IBA; IEA; ISO
- Abca7 (ATP binding cassette subfamily A member 7): enables, IBA; ISO
- Atp11a (ATPase phospholipid transporting 11A): enables, IEA; ISO
- Atp11b (ATPase phospholipid transporting 11B (putative)): enables, ISO
- Atp11c (ATPase phospholipid transporting 11C): enables, IEA; ISO
- Atp8a1 (ATPase phospholipid transporting 8A1): enables, ISO
- Atp8b1 (ATPase phospholipid transporting 8B1): enables, EXP PMID:19027009; IEA; ISO
- Atp8b3 (ATPase phospholipid transporting 8B3): enables, IEA; ISO
